cellular response to nitrogen levels
Arabidopsis thaliana, Gene Ontology annotations

Any process that results in a change in state or activity of a cell (in terms of movement, secretion, enzyme production, gene expression, etc.) as a result of a stimulus reflecting the presence, absence, or concentration of inorganic nitrogen.

Identifier: GO:0043562
Parent terms: is a cellular response to nutrient levels
Child terms with annotated genes: cellular response to nitrogen starvation (46)
Aspect: biological process
Evidence codes: IEP expression pattern; IMP mutant phenotype

Genes annotated directly (9):
- PYD2 (pyrimidine 2): acts upstream of or within, IEP PMID:19413687
- AKINBETA1 (5'-AMP-activated protein kinase beta-2 subunit protein): acts upstream of or within, IEP PMID:19397750
- CNI1 (carbon/nitrogen insensitive 1): acts upstream of or within, IMP PMID:19702666
- PYD1 (pyrimidine 1): acts upstream of or within, IEP PMID:19413687
- BETA-UP (beta-ureidopropionase): acts upstream of or within, IEP PMID:19413687
- TAR2 (tryptophan aminotransferase related 2): acts upstream of or within, IMP PMID:24460551
- FBH4 (basic helix-loop-helix (bHLH) DNA-binding superfamily protein): involved in, IMP PMID:33963081
- NRT1.6 (nitrate transporter 1.6): acts upstream of or within, IEP PMID:19050168
- PYD4 (PYRIMIDINE 4): acts upstream of or within, IEP PMID:19413687

Further genes annotated to more specific terms (46):
ATG8E, ATG6, AT1G16950, AT1G62880, ATG8D, AT1G29290, AT1G59835, CAT3, ACDO1, AT5G66816, DUR3, ATG8G, AT2G35612, AT1G06830, AT5G66815, ATG8F, AGL26, AT1G79600, APG5, SWEET16, ATG8B, CEP7, AT1G67480, APG8A, SWEET17,
CAT2, PES1, ALN, AT1G12390, DCL2, ATG8H, AT3G50610, PLDP2, APG8H, ATG10, AT2G23440, APG7, CAT1, PERK13, ATG8C, PES2, AT2G47880, CEP8, AT1G47485, GRF3, PLDEPSILON
